Insulin-resistant diabetes mellitus at puberty
Homo sapiens, Human Phenotype Ontology gene annotations

A type of insulin-resistant diabetes mellitus that develops around the time of publerty in contrast to the common form of type 2 diabetes-associated insulin resistance that typically presents in mid-to-late adulthood.

Identifier: HP:0000877
Parent terms: is a Insulin-resistant diabetes mellitus

Genes with this phenotype in their diseases (3):
- AGPAT2 (1-acylglycerol-3-phosphate O-acyltransferase 2): congenital generalized lipodystrophy type 1 (OMIM:608594)
- BSCL2 (BSCL2 lipid droplet biogenesis associated, seipin): congenital generalized lipodystrophy type 2 (OMIM:269700)
- PLIN1 (perilipin 1): PLIN1-related familial partial lipodystrophy (ORPHA:280356, obligate)
